Organism: Bos taurus
Source: Gene Ontology annotations
Aspect: biological process
Evidence codes: IEA electronic annotation

Genes annotated directly (1):
- PPP1R15A (protein phosphatase 1 regulatory subunit 15A): involved in, IEA

Further genes annotated to more specific terms (1):
- DNAJC3 (DnaJ heat shock protein family (Hsp40) member C3)

GO term: positive regulation of translational initiation in response to stress
Any process that activates or increases the frequency, rate or extent of translation initiation as a result of a stimulus indicating the organism is under stress.
Identifier: GO:0032058
Synonyms: up regulation of translation initiation in response to stress; up-regulation of translation initiation in response to stress; upregulation of translation initiation in response to stress
Parent terms: is a positive regulation of translational initiation; part of response to stress
Child terms with annotated genes: positive regulation of translation initiation in response to endoplasmic reticulum stress (1)
